antennal lobe glomerulus
Drosophila melanogaster, FlyBase phenotype annotations (phenotypic class, or the anatomical structure affected)

Discrete partition of the antennal lobe, defined by a specific set of sensory neurons (Bates et al., 2020). There are 51 olfactory and 7 non-olfactory (VP) glomeruli (Bates et al., 2020; Marin et al., 2020).

Identifier: FBbt:00003925
Parent terms: is a glomerulus; part of antennal lobe
Child terms with annotated genes: adult antennal lobe glomerulus (30)

Genes whose perturbation gives this phenotype (8):
- Atg1 (Autophagy-related 1): Atg1<3> (somatic clone) PMID:21589871
- lz (lozenge): lz<3> PMID:11874920
- dock (dreadlocks): dock<04723> (P-stage, ectopic) PMID:12588847
- acj6 (abnormal chemosensory jump 6): acj6<6> (male) PMID:15247920
- robo3 (roundabout 3): robo3<1> (ectopic, somatic clone) PMID:15056612
- Dscam1 (Down syndrome cell adhesion molecule 1): Dscam1<6.5.9> PMID:17851526; Dscam1<10.27.25> PMID:17851526; Dscam1<3.31.8> PMID:17851526; 1 more
- CadN (Cadherin-N): CadN<M19> (somatic clone) PMID:15066265; CadN<unspecified> (somatic clone) PMID:15066266
- robo2 (roundabout 2): robo2<1> (ectopic, somatic clone) PMID:15056612

Further genes annotated to more specific terms (22):
velo, TkR99D, drpr, fru, vvl, kug, dati, lwr, msi, tup, gig, Bacc, GluClalpha, nub, Sumo, Ir76b, drl, Ir64a, Drl-2, Chi, mam, ct
